# Alzheimer disease

Organism: Homo sapiens
Source: GenCC gene-disease validity submissions

Genes (2):
- GRIN2C (glutamate ionotropic receptor NMDA type subunit 2C): limited (autosomal dominant, Ambry Genetics)
- ECE2 (endothelin converting enzyme 2): limited (autosomal dominant, Illumina) PMID:12464614 PMID:32102983

Identifier: MONDO:0004975
